Compound: doconexent
Species: Homo sapiens
Database: DrugCentral

Targets (4):
- RXRA (retinoid X receptor alpha): pKi 5.2; nuclear hormone receptor
- FFAR1 (free fatty acid receptor 1): agonist; pEC50 6; gpcr
- OXER1 (oxoeicosanoid receptor 1): pIC50 5.7; gpcr
- CYP19A1 (cytochrome P450 family 19 subfamily A member 1): pIC50 4.48; enzyme
